GO term: 5'-3' DNA helicase activity
Species: Drosophila melanogaster
Database: Gene Ontology annotations
Description: Unwinding a DNA helix in the 5' to 3' direction, driven by ATP hydrolysis.
Identifier: GO:0043139
Synonyms: 5' to 3' DNA helicase activity; ATP-dependent 5' to 3' DNA helicase activity; ATP-dependent 5'-3' DNA helicase activity
Parent terms: is a DNA helicase activity
Aspect: molecular function
Evidence codes: IBA biological aspect of ancestor; IEA electronic annotation; ISS sequence or structural similarity; NAS non-traceable author statement

Genes annotated directly (6):
- CG11403 (uncharacterized protein): enables, IEA
- Dna2 (DNA replication helicase/nuclease 2): enables, IEA; ISS
- mtDNA-helicase (mitochondrial DNA helicase): enables, IEA; ISS; ISS PMID:34950192
- Pif1 (Pif1 DNA helicase): enables, IEA; IBA
- Upf1 (Upf1 RNA helicase): enables, IEA
- Xpd (Xeroderma pigmentosum D): enables, IEA; ISS PMID:10198066

Complexes and other annotated entities (1):
- General transcription factor TFIIH complex: enables, NAS PMID:29664212
